Organism: Mus musculus
Source: MSigDB 2026.2.Mm, Mammalian Phenotype Ontology

Members (6):
- Arnt2 (aryl hydrocarbon receptor nuclear translocator 2)
- Avp (arginine vasopressin)
- Grn (granulin)
- Otp (orthopedia homeobox)
- Sim1 (single-minded family bHLH transcription factor 1)
- Tet1 (tet methylcytosine dioxygenase 1)

Gene list: MP_ABNORMAL_SUPRAOPTIC_NUCLEUS_MORPHOLOGY
any structural anomaly of a group of cells in the hypothalamus located over the lateral border of the optic tract; neurons produce and transport vasopressin
Exact source: MP:0008846
